microRNA set: metalloexopeptidase activity (GO:0008235)
Species: Homo sapiens
Database: miEAA, GO Annotations indirect mature

microRNAs (122):
- hsa-let-7c-5p
- hsa-miR-106b-5p
- hsa-miR-1228-3p
- hsa-miR-124-3p
- hsa-miR-1288-5p
- hsa-miR-129-5p
- hsa-miR-1305
- hsa-miR-136-3p
- hsa-miR-141-3p
- hsa-miR-143-3p
- hsa-miR-155-5p
- hsa-miR-16-5p
- hsa-miR-17-5p
- hsa-miR-181a-5p
- hsa-miR-186-5p
- hsa-miR-1909-5p
- hsa-miR-20a-5p
- hsa-miR-20b-5p
- hsa-miR-216a-5p
- hsa-miR-24-3p
- hsa-miR-2681-3p
- hsa-miR-26a-5p
- hsa-miR-26b-5p
- hsa-miR-30a-5p
- hsa-miR-30b-5p
- hsa-miR-30c-5p
- hsa-miR-30d-5p
- hsa-miR-30e-5p
- hsa-miR-3163
- hsa-miR-323b-3p
- hsa-miR-324-5p
- hsa-miR-329-3p
- hsa-miR-335-5p
- hsa-miR-34a-5p
- hsa-miR-362-3p
- hsa-miR-3622a-3p
- hsa-miR-3622b-3p
- hsa-miR-3667-3p
- hsa-miR-371b-3p
- hsa-miR-371b-5p
- hsa-miR-373-5p
- hsa-miR-3973
- hsa-miR-4277
- hsa-miR-4287
- hsa-miR-4289
- hsa-miR-4290
- hsa-miR-4299
- hsa-miR-4330
- hsa-miR-4456
- hsa-miR-4474-3p
- hsa-miR-4490
- hsa-miR-452-3p
- hsa-miR-4652-3p
- hsa-miR-4668-3p
- hsa-miR-4685-3p
- hsa-miR-4686
- hsa-miR-4708-5p
- hsa-miR-4743-3p
- hsa-miR-4770
- hsa-miR-4774-5p
- hsa-miR-505-3p
- hsa-miR-5088-3p
- hsa-miR-5100
- hsa-miR-5189-3p
- hsa-miR-519d-3p
- hsa-miR-520g-3p
- hsa-miR-520h
- hsa-miR-526b-5p
- hsa-miR-548a-5p
- hsa-miR-548ab
- hsa-miR-548ad-5p
- hsa-miR-548ae-5p
- hsa-miR-548ak
- hsa-miR-548am-5p
- hsa-miR-548ap-5p
- hsa-miR-548aq-5p
- hsa-miR-548ar-5p
- hsa-miR-548as-5p
- hsa-miR-548au-5p
- hsa-miR-548ay-5p
- hsa-miR-548b-5p
- hsa-miR-548bb-5p
- hsa-miR-548c-5p
- hsa-miR-548d-5p
- hsa-miR-548e-5p
- hsa-miR-548h-5p
- hsa-miR-548i
- hsa-miR-548j-5p
- hsa-miR-548o-5p
- hsa-miR-548q
- hsa-miR-548w
- hsa-miR-548y
- hsa-miR-559
- hsa-miR-5701
- hsa-miR-584-3p
- hsa-miR-607
- hsa-miR-6088
- hsa-miR-615-3p
- hsa-miR-616-5p
- hsa-miR-6512-3p
- hsa-miR-6516-3p
- hsa-miR-652-5p
- hsa-miR-670-3p
- hsa-miR-6720-5p
- hsa-miR-6758-3p
- hsa-miR-6817-3p
- hsa-miR-6849-3p
- hsa-miR-6865-3p
- hsa-miR-6873-3p
- hsa-miR-6890-3p
- hsa-miR-6895-3p
- hsa-miR-7108-5p
- hsa-miR-7110-3p
- hsa-miR-766-3p
- hsa-miR-7978
- hsa-miR-8055
- hsa-miR-8485
- hsa-miR-92a-3p
- hsa-miR-93-5p
- hsa-miR-95-5p
- hsa-miR-96-3p
- hsa-miR-98-5p
